Baraitser-Winter syndrome 2
Xenopus laevis, Alliance of Genome Resources disease annotations

A Baraitser-Winter syndrome that has material basis in heterozygous mutation in the ACTG1 gene on chromosome 17q25.

Identifier: DOID:0081113
Synonyms: BRWS2
Parent terms: is a autosomal dominant disease; is a Baraitser-Winter syndrome
Evidence codes: IEA electronic annotation

Associated genes (2):
- actg1.L (actin gamma 1 L homeolog): implicated via orthology, IEA based on ACTG1 (Hsa)
- actg1.S (actin gamma 1 S homeolog): implicated via orthology, IEA based on ACTG1 (Hsa)
